Relations of Homo sapiens LURAP1L in MSigDB transcription factor motif sets, through Pathway Commons

LURAP1L has its expression controlled by DDIT3; FOXO4; IRF1; IRF8; MIF; MYOD1; NFE2L1; NR3C1; REPIN1; SOX9; STAT1; STAT2; TCF3; TFAP4; VSX1.